# protein kinase complex (GO:1902911)

Organism: Rattus norvegicus
Source: miEAA, GO Annotations indirect mature

microRNAs (2):
rno-miR-320-3p, rno-miR-378a-3p
